Bloom syndrome
Homo sapiens, Enrichr library Jensen DISEASES

Set type: genes associated with a disease
Resource: http://diseases.jensenlab.org/

Genes (29):
- SLX1B (structure-specific endonuclease subunit SLX1B)
- RMI2 (RecQ mediated genome instability 2)
- TP53BP1 (tumor protein p53 binding protein 1)
- TOPBP1 (DNA topoisomerase II binding protein 1)
- GEN1 (GEN1 structure-specific endonuclease)
- BLM (BLM RecQ like helicase)
- SPIDR (scaffold protein involved in DNA repair)
- RECQL5 (RecQ like helicase 5)
- SLX1A (structure-specific endonuclease subunit SLX1A)
- ERCC3 (ERCC excision repair 3, TFIIH core complex helicase subunit)
- RAD51 (RAD51 recombinase)
- SMC5 (structural maintenance of chromosomes 5)
- FANCI (FA complementation group I)
- LIG1 (DNA ligase 1)
- SLX4 (SLX4 structure-specific endonuclease subunit)
- EME1 (essential meiotic structure-specific endonuclease 1)
- TOP3A (DNA topoisomerase III alpha)
- MUS81 (MUS81 structure-specific endonuclease subunit)
- FANCD2 (FA complementation group D2)
- FANCM (FA complementation group M)
- GPR148 (G protein-coupled receptor 148)
- ATM (ATM serine/threonine kinase)
- GNG7 (G protein subunit gamma 7)
- RAD52 (RAD52 DNA repair protein)
- RAD17 (RAD17 checkpoint clamp loader component)
- ATRX (ATRX chromatin remodeler)
- BRIP1 (BRCA1 interacting DNA helicase 1)
- RMI1 (RecQ mediated genome instability 1)
- RECQL (RecQ like helicase)
